CCR4-NOT complex
Homo sapiens, Gene Ontology annotations

The Ccr4-Not complex is an eukaryotically conserved deadenylase that can initiate cytoplasmic mRNA decay, and reduce translation by releasing poly(A)-binding protein (Pab1/PABPC1). Ccr4-Not contains seven core subunits, including two poly(A)-specific exonucleases, Ccr4/CNOT6/CNOT6L and Caf1/Pop2/CNOT7/CNOT8.

Identifier: GO:0030014
Parent terms: is a intracellular protein-containing complex
Child terms with annotated genes: CCR4-NOT core complex (6)
Aspect: cellular component
Evidence codes: IBA biological aspect of ancestor; IDA direct assay; IEA electronic annotation; ISS sequence or structural similarity; NAS non-traceable author statement

Genes annotated directly (16):
- CNOT12 (CCR4-NOT transcription complex subunit 12): part of, IDA PMID:19558367; NAS PMID:19558367; IDA PMID:29593045; IDA PMID:31180491; 1 more
- CNOT7 (CCR4-NOT transcription complex subunit 7): part of, IDA PMID:19558367; NAS PMID:19558367; IDA PMID:21336257; NAS PMID:9820826; 1 more
- CNOT6L (CCR4-NOT transcription complex subunit 6 like): part of, IDA PMID:19558367; NAS PMID:19558367; IBA; IEA
- CNOT11 (CCR4-NOT transcription complex subunit 11): part of, IDA PMID:19558367; NAS PMID:19558367; IDA PMID:23232451; IDA PMID:23303381; 2 more
- ZFP36 (ZFP36 zinc finger CCCH-type): colocalizes with, ISS; IEA
- PATL1 (PAT1 homolog 1, processing body mRNA decay factor): colocalizes with, IDA PMID:20584987
- CNOT2 (CCR4-NOT transcription complex subunit 2): part of, IDA PMID:19558367; NAS PMID:19558367
- CNOT10 (CCR4-NOT transcription complex subunit 10): part of, IDA PMID:19558367; NAS PMID:19558367; IDA PMID:23232451; IEA; 1 more
- CNOT1 (CCR4-NOT transcription complex subunit 1): part of, IDA PMID:19558367; NAS PMID:19558367
- TOB1 (transducer of ERBB2, 1): part of, IDA PMID:21336257
- CNOT3 (CCR4-NOT transcription complex subunit 3): part of, IDA PMID:19558367; NAS PMID:19558367
- CPEB3 (cytoplasmic polyadenylation element binding protein 3): part of, IDA PMID:21336257
- CNOT4 (CCR4-NOT transcription complex subunit 4): colocalizes with, IDA PMID:19558367 | part of, NAS PMID:19558367; IEA
- CNOT8 (CCR4-NOT transcription complex subunit 8): part of, IDA PMID:19558367; NAS PMID:19558367; IEA
- CNOT9 (CCR4-NOT transcription complex subunit 9): part of, IDA PMID:19558367; NAS PMID:19558367; IEA
- CNOT6 (CCR4-NOT transcription complex subunit 6): part of, IDA PMID:19558367; NAS PMID:19558367; IBA; IEA
